Organism: Saccharomyces cerevisiae S288C
Source: Gene Ontology annotations
Aspect: biological process
Evidence codes: IBA biological aspect of ancestor; IEA electronic annotation; IMP mutant phenotype

Genes annotated directly (5):
- ARP1 (actin-related protein 1): involved in, IMP PMID:8069915; IEA
- DYN1 (dynein heavy chain): involved in, IBA
- JNM1 (Jnm1p): involved in, IMP PMID:8138567
- SLK19 (Slk19p): involved in, IMP PMID:16443750
- TOP1 (DNA topoisomerase 1): involved in, IMP PMID:8895658

Further genes annotated to more specific terms (20):
- KIP3 (tubulin-dependent ATPase KIP3)
- ARP10 (Arp10p)
- TUB1 (alpha-tubulin TUB1)
- DYN3 (dynein light intermediate chain)
- PAC1 (Pac1p)
- KAR9 (Kar9p)
- NUM1 (Num1p)
- PAC11 (dynein intermediate chain)
- BIM1 (microtubule-binding protein BIM1)
- MPS3 (Mps3p)
- LDB18 (Ldb18p)
- BIK1 (Bik1p)
- KAR3 (Kar3p)
- GPA1 (guanine nucleotide-binding protein subunit alpha)
- CIK1 (Cik1p)
- NDL1 (Ndl1p)
- TUB3 (alpha-tubulin TUB3)
- DYN2 (dynein light chain)
- NIP100 (Nip100p)
- KIP2 (Kip2p)

GO term: nuclear migration
The directed movement of the nucleus to a specific location within a cell.
Identifier: GO:0007097
Synonyms: establishment of position of nucleus; nuclear movement; nuclear positioning; nucleus migration; nucleus positioning; positioning of nucleus
Parent terms: is a intracellular transport; is a nucleus localization; is a establishment of organelle localization
Child terms with annotated genes: nuclear migration along microtubule (23); nuclear migration by microtubule mediated pushing forces (2)
